Organism: Arabidopsis thaliana
Source: Gene Ontology annotations
Aspect: molecular function
Evidence codes: IBA biological aspect of ancestor; IDA direct assay

Genes annotated directly (4):
- NUDX13 (nudix hydrolase homolog 13): enables, IDA PMID:18815383
- NUDX25 (nudix hydrolase homolog 25): enables, IBA
- NUDX26 (nudix hydrolase homolog 26): enables, IDA PMID:18815383; IBA
- NUDX27 (nudix hydrolase homolog 27): enables, IDA PMID:18815383; IBA

GO term: bis(5'-adenosyl)-pentaphosphatase activity
Catalysis of the reaction: P1-P6-bis(5'-adenosyl) pentaphosphate + H2O = AMP + adenosine 5'-tetraphosphate.
Identifier: GO:0034432
Synonyms: AP(5)A hydrolase activity; AP-5-A hydrolase activity; AP5A hydrolase activity; Ap5a pyrophosphohydrolase activity; diadenosine 5',5'''-P1,P6-pentaphosphate hydrolase activity
Parent terms: is a pyrophosphatase activity
